GO term: positive regulation of stem cell proliferation
Species: Caenorhabditis elegans
Database: Gene Ontology annotations
Description: Any process that activates or increases the frequency, rate or extent of stem cell proliferation.
Identifier: GO:2000648
Parent terms: is a positive regulation of cell population proliferation; is a regulation of stem cell proliferation
Regulates: positively regulates stem cell proliferation
Aspect: biological process
Evidence codes: IGI genetic interaction; IMP mutant phenotype

Genes annotated directly (5):
- lag-2 (Protein lag-2): involved in, IMP PMID:1769331
- sel-8 (Protein lag-3): involved in, IMP PMID:10830967
- fog-2 (F-box domain-containing protein): involved in, IMP (occurs in germ line) PMID:26552888
- glp-1 (glp-1/Notch intracellular domain): involved in, IMP (occurs in germ line) PMID:3677168
- rnt-1 (Runt-related transcription factor rnt-1): involved in, IGI with bro-1 (occurs in seam cell; happens during WBls:0000107) PMID:31740621
